Organism: Homo sapiens
Source: miEAA, GO Annotations indirect mature

microRNAs (369):
hsa-miR-4662a-3p, hsa-miR-548ac, hsa-miR-335-3p, hsa-miR-6082, hsa-miR-128-3p, hsa-miR-6513-3p, hsa-miR-218-5p, hsa-miR-4744, hsa-miR-1224-3p, hsa-miR-7-5p, hsa-miR-7160-5p, hsa-miR-10b-5p, hsa-miR-6781-5p, hsa-miR-363-5p, hsa-miR-15b-5p, hsa-miR-432-5p, hsa-miR-450a-1-3p, hsa-miR-3124-3p, hsa-miR-29b-3p, hsa-miR-6884-5p, hsa-miR-7515, hsa-miR-26a-5p, hsa-miR-186-5p, hsa-miR-193b-3p, hsa-miR-6862-3p,
hsa-miR-4704-5p, hsa-miR-6780a-5p, hsa-miR-4659a-3p, hsa-miR-16-5p, hsa-miR-4302, hsa-miR-4295, hsa-miR-138-1-3p, hsa-miR-98-5p, hsa-miR-1301-3p, hsa-miR-590-3p, hsa-miR-192-5p, hsa-miR-107, hsa-miR-1179, hsa-miR-26b-5p, hsa-miR-4481, hsa-miR-4632-5p, hsa-miR-6809-5p, hsa-miR-6796-5p, hsa-miR-548x-3p, hsa-miR-7111-3p, hsa-miR-485-5p, hsa-miR-502-5p, hsa-miR-7847-3p, hsa-miR-6879-5p, hsa-miR-5582-3p,
hsa-miR-4764-5p, hsa-miR-548at-3p, hsa-miR-509-5p, hsa-miR-6850-3p, hsa-miR-3681-3p, hsa-miR-887-5p, hsa-miR-570-5p, hsa-miR-3136-5p, hsa-miR-548az-5p, hsa-miR-4778-3p, hsa-miR-548f-3p, hsa-miR-375-3p, hsa-miR-670-3p, hsa-miR-2355-5p, hsa-miR-1247-3p, hsa-miR-4531, hsa-miR-4758-5p, hsa-miR-146b-5p, hsa-miR-4660, hsa-miR-378a-3p, hsa-miR-4735-3p, hsa-miR-548t-3p, hsa-miR-665, hsa-miR-1276, hsa-miR-134-5p,
hsa-miR-1238-5p, hsa-miR-6745, hsa-miR-500b-3p, hsa-miR-1288-5p, hsa-miR-377-5p, hsa-miR-4509, hsa-miR-6785-5p, hsa-miR-581, hsa-miR-200b-3p, hsa-miR-548ar-3p, hsa-miR-548e-3p, hsa-miR-1277-5p, hsa-miR-4762-5p, hsa-miR-5681a, hsa-miR-4324, hsa-miR-6801-5p, hsa-miR-92a-3p, hsa-miR-92b-3p, hsa-miR-4513, hsa-miR-181d-5p, hsa-miR-5003-3p, hsa-miR-649, hsa-miR-3929, hsa-miR-7843-5p, hsa-let-7c-5p,
hsa-miR-4799-5p, hsa-miR-4476, hsa-miR-421, hsa-miR-519a-3p, hsa-miR-142-3p, hsa-miR-7157-5p, hsa-miR-548t-5p, hsa-miR-7849-3p, hsa-miR-548ag, hsa-miR-548c-3p, hsa-miR-4674, hsa-miR-181a-5p, hsa-miR-3158-5p, hsa-miR-7156-3p, hsa-miR-424-5p, hsa-miR-615-3p, hsa-miR-4685-5p, hsa-miR-6873-3p, hsa-miR-4761-3p, hsa-miR-6734-5p, hsa-miR-4261, hsa-miR-4465, hsa-miR-3689c, hsa-miR-130b-3p, hsa-miR-301a-3p,
hsa-miR-4434, hsa-miR-148a-5p, hsa-miR-4692, hsa-miR-3691-5p, hsa-miR-548z, hsa-miR-6836-5p, hsa-miR-1915-3p, hsa-miR-3619-5p, hsa-miR-32-5p, hsa-miR-1238-3p, hsa-miR-3161, hsa-miR-3129-5p, hsa-miR-766-3p, hsa-miR-3689d, hsa-miR-4648, hsa-miR-3168, hsa-miR-548aj-3p, hsa-miR-4478, hsa-miR-298, hsa-miR-183-5p, hsa-miR-296-3p, hsa-miR-576-5p, hsa-miR-301b-3p, hsa-miR-6876-5p, hsa-miR-656-3p,
hsa-miR-6887-5p, hsa-miR-4437, hsa-miR-383-3p, hsa-miR-548j-3p, hsa-miR-4474-5p, hsa-miR-548ay-3p, hsa-miR-3165, hsa-miR-5692a, hsa-miR-3163, hsa-miR-4716-3p, hsa-miR-4310, hsa-miR-3911, hsa-miR-6795-5p, hsa-miR-30c-1-3p, hsa-miR-6735-5p, hsa-miR-1260b, hsa-miR-222-5p, hsa-miR-6817-3p, hsa-miR-4322, hsa-miR-140-3p, hsa-miR-4468, hsa-miR-3122, hsa-miR-548m, hsa-miR-6759-5p, hsa-miR-1273h-5p,
hsa-miR-195-5p, hsa-miR-210-3p, hsa-miR-548ah-3p, hsa-miR-200b-5p, hsa-miR-6779-5p, hsa-miR-1914-3p, hsa-miR-936, hsa-miR-331-3p, hsa-miR-548aa, hsa-miR-199a-3p, hsa-miR-497-5p, hsa-miR-149-3p, hsa-miR-561-3p, hsa-miR-7151-5p, hsa-miR-6835-5p, hsa-miR-548n, hsa-miR-548bb-3p, hsa-miR-4514, hsa-miR-6732-3p, hsa-miR-6165, hsa-miR-1297, hsa-miR-616-3p, hsa-miR-144-5p, hsa-miR-509-3-5p, hsa-miR-214-3p,
hsa-miR-205-5p, hsa-miR-646, hsa-miR-4680-3p, hsa-miR-4733-3p, hsa-miR-6738-5p, hsa-miR-548aq-3p, hsa-miR-3978, hsa-miR-544b, hsa-miR-4709-3p, hsa-miR-5002-5p, hsa-miR-3617-5p, hsa-miR-4649-3p, hsa-miR-6798-5p, hsa-miR-29c-3p, hsa-miR-4262, hsa-miR-3689b-3p, hsa-miR-3913-5p, hsa-miR-3202, hsa-miR-548as-3p, hsa-miR-4789-5p, hsa-miR-6837-5p, hsa-miR-3123, hsa-miR-486-5p, hsa-miR-4439, hsa-miR-3925-3p,
hsa-miR-548a-3p, hsa-miR-641, hsa-miR-7855-5p, hsa-miR-219b-3p, hsa-miR-324-3p, hsa-miR-6511a-5p, hsa-miR-93-5p, hsa-miR-190a-3p, hsa-miR-4530, hsa-miR-4265, hsa-miR-223-5p, hsa-miR-6764-5p, hsa-miR-5047, hsa-miR-30b-3p, hsa-miR-3184-5p, hsa-miR-5703, hsa-miR-6768-5p, hsa-miR-548ai, hsa-miR-219a-2-3p, hsa-miR-2681-5p, hsa-miR-18b-5p, hsa-miR-1265, hsa-miR-545-3p, hsa-miR-423-5p, hsa-miR-6891-5p,
hsa-miR-6132, hsa-miR-6825-5p, hsa-miR-1910-3p, hsa-miR-519b-3p, hsa-miR-454-3p, hsa-miR-520h, hsa-miR-513a-5p, hsa-miR-4427, hsa-miR-7110-3p, hsa-miR-199b-3p, hsa-miR-1255b-5p, hsa-miR-4672, hsa-miR-6716-5p, hsa-miR-429, hsa-miR-155-5p, hsa-miR-4763-3p, hsa-miR-6799-5p, hsa-miR-1255a, hsa-miR-4436b-3p, hsa-miR-503-5p, hsa-miR-4659b-3p, hsa-miR-6893-5p, hsa-miR-940, hsa-miR-3679-3p, hsa-miR-10a-5p,
hsa-miR-15a-5p, hsa-miR-1207-5p, hsa-miR-548az-3p, hsa-miR-548d-3p, hsa-miR-33a-5p, hsa-miR-6721-5p, hsa-miR-4418, hsa-miR-6851-5p, hsa-miR-215-5p, hsa-miR-6780a-3p, hsa-miR-6857-3p, hsa-miR-7153-5p, hsa-miR-6788-5p, hsa-miR-146a-5p, hsa-miR-6784-3p, hsa-miR-1305, hsa-miR-31-5p, hsa-miR-548ap-3p, hsa-miR-4495, hsa-miR-200a-5p, hsa-miR-205-3p, hsa-miR-194-5p, hsa-miR-200c-3p, hsa-miR-3666, hsa-miR-340-5p,
hsa-miR-103a-3p, hsa-miR-9-5p, hsa-miR-4296, hsa-miR-7854-3p, hsa-miR-6838-5p, hsa-miR-335-5p, hsa-miR-4745-5p, hsa-miR-583, hsa-miR-6813-3p, hsa-miR-338-3p, hsa-miR-18a-5p, hsa-miR-124-3p, hsa-miR-27a-3p, hsa-miR-548ba, hsa-let-7c-3p, hsa-miR-100-5p, hsa-miR-92b-5p, hsa-miR-381-3p, hsa-miR-6883-5p, hsa-miR-4516, hsa-miR-1264, hsa-miR-4728-5p, hsa-miR-4524a-5p, hsa-miR-324-5p, hsa-miR-130a-3p,
hsa-miR-4286, hsa-miR-6821-3p, hsa-miR-342-3p, hsa-miR-5089-3p, hsa-miR-519c-3p, hsa-miR-6794-5p, hsa-miR-4311, hsa-miR-5011-5p, hsa-miR-7106-5p, hsa-miR-505-3p, hsa-miR-6086, hsa-miR-634, hsa-miR-7159-5p, hsa-miR-6504-3p, hsa-miR-1252-3p, hsa-miR-151a-5p, hsa-miR-924, hsa-miR-3118, hsa-miR-548am-3p, hsa-miR-30c-2-3p, hsa-miR-3689a-3p, hsa-miR-216a-3p, hsa-miR-1827, hsa-miR-3663-3p, hsa-miR-3646,
hsa-miR-6881-3p, hsa-miR-6513-5p, hsa-miR-5194, hsa-miR-27b-3p, hsa-miR-4524b-5p, hsa-miR-127-3p, hsa-miR-4480, hsa-miR-6790-3p, hsa-miR-548ae-3p, hsa-miR-29a-3p, hsa-miR-181b-5p, hsa-miR-761, hsa-miR-548h-3p, hsa-miR-3173-3p, hsa-miR-1200, hsa-miR-6875-3p, hsa-miR-181c-5p, hsa-miR-6808-5p, hsa-miR-6855-3p

microRNA set: transcription regulator activity (GO:0140110)
